Disease: chromosome 1q41-q42 deletion syndrome
Species: Homo sapiens
Database: Alliance of Genome Resources disease annotations
Description: A chromosomal deletion syndrome that has material basis in deletion of the chromosome 1q41-q42 region.
Identifier: DOID:0060412
Synonyms: 1q41-q42 microdeletion syndrome; 1q41q42 microdeletion syndrome
Parent terms: is a autosomal genetic disease; is a chromosomal deletion syndrome; is a holoprosencephaly
Evidence codes: IEA electronic annotation

Associated genes (1):
- TP53BP2 (tumor protein p53 binding protein 2): implicated via orthology, IEA based on Trp53bp2 (Mmu)
